Organism: Homo sapiens
Source: miEAA, MirGeneDB node locus precursor

microRNAs (1):
- hsa-mir-599

microRNA set: Sarcopterygii
